Organism: Homo sapiens
Source: miEAA, MNDR precursor

microRNAs (386):
hsa-mir-302c, hsa-mir-125a, hsa-mir-149, hsa-mir-520a, hsa-mir-485, hsa-let-7e, hsa-mir-28, hsa-mir-600, hsa-mir-374b, hsa-mir-506, hsa-mir-323b, hsa-mir-3186, hsa-mir-33b, hsa-mir-584, hsa-mir-223, hsa-mir-523, hsa-mir-376b, hsa-mir-1256, hsa-mir-301b, hsa-mir-449c, hsa-mir-1303, hsa-mir-205, hsa-mir-1266, hsa-mir-27b, hsa-mir-652,
hsa-mir-423, hsa-mir-505, hsa-mir-298, hsa-mir-299, hsa-mir-873, hsa-mir-328, hsa-mir-520h, hsa-mir-216b, hsa-mir-146b, hsa-mir-374a, hsa-mir-323a, hsa-mir-539, hsa-mir-18a, hsa-let-7c, hsa-mir-520f, hsa-mir-372, hsa-mir-1299, hsa-mir-23b, hsa-mir-519d, hsa-mir-147b, hsa-mir-544b, hsa-mir-592, hsa-mir-21, hsa-mir-3940, hsa-mir-373,
hsa-mir-337, hsa-mir-642a, hsa-mir-145, hsa-mir-199b, hsa-mir-330, hsa-mir-1181, hsa-mir-410, hsa-mir-513c, hsa-mir-513b, hsa-mir-22, hsa-mir-222, hsa-mir-572, hsa-mir-517c, hsa-mir-320e, hsa-mir-493, hsa-mir-425, hsa-mir-96, hsa-mir-450b, hsa-mir-654, hsa-mir-95, hsa-mir-570, hsa-mir-602, hsa-mir-224, hsa-mir-140, hsa-mir-30d,
hsa-mir-212, hsa-mir-548b, hsa-mir-1260a, hsa-mir-630, hsa-mir-154, hsa-mir-1322, hsa-mir-3151, hsa-mir-603, hsa-mir-718, hsa-mir-769, hsa-mir-19a, hsa-mir-99b, hsa-mir-744, hsa-mir-1228, hsa-mir-30a, hsa-mir-23a, hsa-mir-622, hsa-mir-1236, hsa-mir-29c, hsa-mir-15a, hsa-mir-151a, hsa-mir-608, hsa-mir-411, hsa-mir-504, hsa-mir-191,
hsa-mir-200c, hsa-mir-432, hsa-mir-326, hsa-mir-297, hsa-mir-185, hsa-mir-451b, hsa-mir-1207, hsa-mir-499b, hsa-mir-32, hsa-mir-93, hsa-mir-518e, hsa-mir-647, hsa-mir-208b, hsa-mir-384, hsa-mir-10a, hsa-mir-193b, hsa-mir-204, hsa-mir-431, hsa-mir-300, hsa-mir-551a, hsa-mir-135b, hsa-mir-2861, hsa-mir-106b, hsa-mir-633, hsa-mir-488,
hsa-mir-452, hsa-mir-454, hsa-mir-595, hsa-mir-122, hsa-mir-487b, hsa-mir-106a, hsa-mir-346, hsa-mir-935, hsa-mir-491, hsa-mir-4257, hsa-mir-648, hsa-mir-378f, hsa-mir-130b, hsa-mir-383, hsa-mir-1287, hsa-mir-20b, hsa-mir-378c, hsa-mir-499a, hsa-mir-629, hsa-mir-345, hsa-mir-142, hsa-mir-365a, hsa-mir-520e, hsa-mir-148b, hsa-mir-520b,
hsa-mir-377, hsa-mir-675, hsa-mir-200b, hsa-mir-188, hsa-mir-569, hsa-mir-200a, hsa-mir-619, hsa-mir-409, hsa-mir-141, hsa-mir-502, hsa-mir-186, hsa-mir-217, hsa-mir-378a, hsa-mir-711, hsa-mir-1909, hsa-mir-27a, hsa-mir-524, hsa-mir-1273c, hsa-mir-610, hsa-mir-1305, hsa-mir-29a, hsa-mir-642b, hsa-mir-660, hsa-mir-301a, hsa-mir-552,
hsa-mir-2355, hsa-mir-190a, hsa-mir-210, hsa-mir-181d, hsa-mir-1915, hsa-mir-1258, hsa-mir-195, hsa-mir-532, hsa-mir-500b, hsa-mir-525, hsa-mir-1271, hsa-mir-98, hsa-mir-577, hsa-mir-605, hsa-mir-1229, hsa-mir-133b, hsa-mir-130a, hsa-mir-1227, hsa-mir-498, hsa-mir-340, hsa-mir-296, hsa-mir-3148, hsa-mir-433, hsa-mir-767, hsa-mir-601,
hsa-mir-518b, hsa-mir-92b, hsa-mir-134, hsa-mir-518f, hsa-mir-500a, hsa-mir-545, hsa-mir-25, hsa-mir-885, hsa-mir-650, hsa-mir-624, hsa-mir-335, hsa-mir-215, hsa-mir-369, hsa-mir-655, hsa-mir-1469, hsa-mir-615, hsa-mir-487a, hsa-mir-139, hsa-mir-148a, hsa-mir-30b, hsa-mir-192, hsa-mir-10b, hsa-mir-582, hsa-mir-511, hsa-mir-544a,
hsa-mir-874, hsa-mir-596, hsa-mir-216a, hsa-mir-183, hsa-mir-612, hsa-mir-627, hsa-let-7g, hsa-mir-197, hsa-mir-2110, hsa-mir-632, hsa-mir-325, hsa-mir-519e, hsa-mir-331, hsa-mir-519c, hsa-mir-26b, hsa-mir-155, hsa-mir-635, hsa-mir-1286, hsa-mir-190b, hsa-mir-641, hsa-mir-365b, hsa-mir-503, hsa-mir-31, hsa-mir-127, hsa-mir-593,
hsa-mir-378i, hsa-mir-1246, hsa-mir-34c, hsa-mir-621, hsa-mir-611, hsa-mir-376c, hsa-mir-758, hsa-mir-548c, hsa-mir-361, hsa-mir-324, hsa-mir-942, hsa-mir-557, hsa-mir-663a, hsa-mir-640, hsa-mir-202, hsa-mir-1297, hsa-mir-211, hsa-mir-378b, hsa-mir-302a, hsa-mir-510, hsa-mir-561, hsa-mir-625, hsa-mir-938, hsa-mir-1249, hsa-mir-15b,
hsa-mir-1296, hsa-mir-193a, hsa-mir-628, hsa-mir-614, hsa-mir-1234, hsa-mir-302d, hsa-mir-132, hsa-mir-1275, hsa-mir-542, hsa-mir-362, hsa-mir-378h, hsa-mir-567, hsa-mir-34a, hsa-mir-448, hsa-mir-367, hsa-mir-490, hsa-mir-574, hsa-mir-144, hsa-mir-451a, hsa-mir-302b, hsa-mir-1180, hsa-mir-637, hsa-mir-519b, hsa-mir-1179, hsa-mir-342,
hsa-mir-1247, hsa-mir-668, hsa-mir-1224, hsa-mir-598, hsa-mir-589, hsa-mir-34b, hsa-mir-766, hsa-mir-33a, hsa-mir-658, hsa-mir-1827, hsa-mir-508, hsa-mir-520g, hsa-mir-590, hsa-mir-1231, hsa-mir-659, hsa-mir-4306, hsa-mir-449a, hsa-mir-208a, hsa-mir-302f, hsa-mir-526b, hsa-mir-382, hsa-mir-136, hsa-mir-339, hsa-mir-320a, hsa-mir-455,
hsa-mir-501, hsa-mir-3163, hsa-mir-671, hsa-mir-1471, hsa-mir-30e, hsa-mir-18b, hsa-mir-522, hsa-mir-1293, hsa-mir-646, hsa-mir-617, hsa-mir-363, hsa-mir-517a, hsa-mir-429, hsa-mir-495, hsa-mir-422a, hsa-mir-760, hsa-mir-371a, hsa-mir-378g, hsa-mir-421, hsa-mir-449b, hsa-let-7d, hsa-mir-663b, hsa-mir-507, hsa-mir-338, hsa-mir-520d,
hsa-mir-636, hsa-mir-661, hsa-mir-424, hsa-mir-379, hsa-let-7i, hsa-mir-378e, hsa-mir-147a, hsa-mir-494, hsa-mir-616, hsa-mir-20a, hsa-mir-583, hsa-mir-662, hsa-mir-1245b, hsa-mir-370, hsa-mir-1290, hsa-mir-657, hsa-mir-527, hsa-mir-518c, hsa-mir-591, hsa-mir-187, hsa-mir-151b, hsa-mir-375, hsa-mir-497, hsa-mir-150, hsa-mir-3196,
hsa-mir-484, hsa-mir-381, hsa-mir-152, hsa-mir-1323, hsa-mir-1301, hsa-mir-933, hsa-mir-214, hsa-mir-492, hsa-mir-489, hsa-mir-520c, hsa-mir-483

microRNA set: Precursor t-cell lymphoblastic leukemia-lymphoma
